Set: PMC11064142__F10
Species: Homo sapiens
Database: Harmonizome dataset PFOCR Pathway Figure Associations 2024
Description: TLR signalling leads to apoptosis in tumour cells (Pathway Figure Optical Character Recognition, )
Study: PMC11064142
Link: https://pfocr.wikipathways.org/figures/PMC11064142__F10.html
Set type: pathway
Association: protein-pathway associations extracted from figures in published literature
Measurement: association by literature curation

Genes (20):
- STAT1 (signal transducer and activator of transcription 1)
- BAX (BCL2 associated X, apoptosis regulator)
- MCL1 (MCL1 apoptosis regulator, BCL2 family member)
- TLR4 (toll like receptor 4)
- TYK2 (tyrosine kinase 2)
- TLR3 (toll like receptor 3)
- FADD (Fas associated via death domain)
- IRAK4 (interleukin 1 receptor associated kinase 4)
- STAT2 (signal transducer and activator of transcription 2)
- TRADD (TNFRSF1A associated via death domain)
- MYD88 (MYD88 innate immune signal transduction adaptor)
- TRAF3 (TNF receptor associated factor 3)
- IRAK1 (interleukin 1 receptor associated kinase 1)
- TRAF6 (TNF receptor associated factor 6)
- IFNAR1 (interferon alpha and beta receptor subunit 1)
- BID (BH3 interacting domain death agonist)
- IRF9 (interferon regulatory factor 9)
- IFNAR2 (interferon alpha and beta receptor subunit 2)
- TIRAP (TIR domain containing adaptor protein)
- JAK1 (Janus kinase 1)
